Set: Pseudocyst
Species: Homo sapiens
Database: Harmonizome dataset DisGeNET Gene-Disease Associations
Link: https://www.disgenet.org/browser/0/1/0/C0333161
Set type: disease
Association: gene-disease associations curated from genetic association studies
Measurement: genetic association by data aggregation from genome-wide association and other genetic association studies

Genes (8):
ASPG, BIN3, CSF2, FN1, HSPG2, LAMC2, SDC2, SPINK1
